# Leber congenital amaurosis

Organism: Homo sapiens
Source: GenCC gene-disease validity submissions

Genes (29):
- AIPL1 (AIP like 1 HSP90 co-chaperone): supportive (autosomal dominant, Orphanet) PMID:20301475 PMID:25685757
- ALMS1 (ALMS1 centrosome and basal body associated protein): supportive (autosomal dominant, Orphanet) PMID:26061163
- CABP4 (calcium binding protein 4): supportive (autosomal dominant, Orphanet) PMID:26061163
- CCT2 (chaperonin containing TCP1 subunit 2): strong (autosomal recessive, G2P) PMID:27645772; limited (autosomal recessive, Franklin by Genoox) PMID:27645772
- CEP290 (centrosomal protein 290): supportive (autosomal dominant, Orphanet) PMID:20301475 PMID:25685757
- CRB1 (crumbs cell polarity complex component 1): supportive (autosomal dominant, Orphanet) PMID:20301475 PMID:25685757
- CRX (cone-rod homeobox): supportive (autosomal dominant, Orphanet) PMID:9931337 PMID:20301475
- GDF6 (growth differentiation factor 6): supportive (autosomal dominant, Orphanet) PMID:23307924 PMID:25685757
- GUCY2D (guanylate cyclase 2D, retinal): supportive (autosomal dominant, Orphanet) PMID:20301475 PMID:25685757
- IFT140 (intraflagellar transport 140): supportive (autosomal dominant, Orphanet) PMID:26216056
- IFT38 (intraflagellar transport 38): limited (autosomal recessive, Franklin by Genoox) PMID:26820066
- IMPDH1 (inosine monophosphate dehydrogenase 1): supportive (autosomal dominant, Orphanet) PMID:16384941 PMID:20301475
- IQCB1 (IQ motif containing B1): supportive (autosomal dominant, Orphanet) PMID:20881296 PMID:21901789
- KCNJ13 (potassium inwardly rectifying channel subfamily J member 13): supportive (autosomal dominant, Orphanet) PMID:20301475 PMID:21763485
- LCA5 (lebercilin LCA5): supportive (autosomal dominant, Orphanet) PMID:17546029 PMID:20301475
- LRAT (lecithin retinol acyltransferase): supportive (autosomal dominant, Orphanet) PMID:17011878 PMID:20301475; strong (autosomal recessive, PanelApp Australia) PMID:11381255 PMID:17011878
- NMNAT1 (nicotinamide nucleotide adenylyltransferase 1): supportive (autosomal dominant, Orphanet) PMID:20301475 PMID:22842227
- NXNL1 (nucleoredoxin like 1): limited (unknown, Laboratory for Molecular Medicine)
- OTX2 (orthodenticle homeobox 2): supportive (autosomal dominant, Orphanet) PMID:40294858
- PCYT1A (phosphate cytidylyltransferase 1A, choline): supportive (autosomal dominant, Orphanet) PMID:28272537
- PRPH2 (peripherin 2): definitive (autosomal recessive, G2P) PMID:23105016 PMID:26061163; supportive (autosomal dominant, Orphanet) PMID:23847139
- RD3 (RD3 regulator of GUCY2D): supportive (autosomal dominant, Orphanet) PMID:17186464 PMID:20301475
- RDH12 (retinol dehydrogenase 12): supportive (autosomal dominant, Orphanet) PMID:15322982 PMID:20301475
- RPE65 (retinoid isomerohydrolase RPE65): supportive (autosomal dominant, Orphanet) PMID:20301475 PMID:25495949
- RPGRIP1 (RPGR interacting protein 1): supportive (autosomal dominant, Orphanet) PMID:11528500 PMID:20301475
- SPATA7 (spermatogenesis associated 7): supportive (autosomal dominant, Orphanet) PMID:19268277 PMID:20301475
- TUBB4B (tubulin beta 4B class IVb): supportive (autosomal dominant, Orphanet) PMID:35240325
- TULP1 (TUB like protein 1): supportive (autosomal dominant, Orphanet) PMID:17962469 PMID:20301475
- USP45 (ubiquitin specific peptidase 45): supportive (autosomal dominant, Orphanet) PMID:30573563

Identifier: MONDO:0018998
